TG(18:3(9Z,12Z,15Z)/22:6(4Z,7Z,10Z,13Z,16Z,19Z)/o-18:0)
Homo sapiens, Harmonizome dataset HMDB Metabolites of Enzymes

Link: http://www.hmdb.ca/metabolites/HMDB55350
Set type: metabolite
Association: protein-metabolite associations by manual literature curation
Measurement: association by literature curation

Genes (34):
APOA1, APOA4, APOA5, APOB, APOC3, APOE, CD36, CEL, CES1, CETP, CPT1A, CPT1B, CPT2, DGAT1, DGAT2, LIPA, LIPC, LIPE, LIPF, LIPG, LPL, MGLL, MOGAT1, MOGAT2, MOGAT3,
MTTP, P4HB, PLB1, PNLIP, PNLIPRP1, PNLIPRP2, PNPLA3, PNPLA4, SLC27A1
